Organism: Homo sapiens
Source: ChEA3 tissue library, upper GI
Content: genes co-expressed with the factor in samples of this tissue

Co-expressed genes (300):
NPAT, LRGUK, CXADRP3, AC090960.1, ELOCP3, RP11-56H16.1, RP11-347H15.5, RP3-406A7.3, IMMP1LP1, RPH3AL, C19orf18, MUSK, RP11-175B9.2, PTGES3L-AARSD1, RP3-486D24.1, CYP51A1P3, TRAV39, RBM17P3, NRBF2P4, METTL27, CH17-125A10.1, RHOQP1, VKORC1, RAD51AP2, MORF4,
SEMA3A, HAPLN4, EIF4G3, DRC3, ACTG1P14, DNAH10, TBL1XR1, UBE2F-SCLY, GOLGA8H, TTBK1, ZBBX, SMARCE1P6, ADRA2C, BEST4, DNAH7, PTRH1, RSPH10B, CIB4, DNAI1, TMEM190, SLC6A2, RP11-481N16.1, RTN4RL2, SARDH, TMEM174,
RP11-193E15.4, RP11-175P19.2, RP11-536C10.1, HSPE1P25, NPM1P52, AADAC, DNAH9, AC026348.1, ZNF859P, CD164L2, RPL12P23, CDC42EP5, AKAP9, PDCL3P4, C6orf136, FRG1GP, DNAAF1, NEK5, CFAP91, ASXL2, KLHL12, RPL12P16, MOB1B, LRRIQ1, SLC7A2,
RP11-21M7.2, RPL5P6, KATNBL1P6, LDLRAD1, MTND1P8, ANKRD66, ZSCAN4, NKIRAS2, ADGB, HSF2BP, SAXO5, RP11-254B13.4, RGS22, ZNF132, CFAP47, AGR3, CCDC17, LRRC71, BRI3BPP1, FBLN1, CELA3B, ERBIN, RPL34P1, NOP56P1, RPS7P14,
DYNC2H1, ARMC3, TTC23L, HEATR6, FXYD3, PRSS30P, RPSAP9, RMDN3, STYXL2, EFHC1, ZNF180, RPS20P35, CNTNAP1, SLC16A6P1, TIRAP, TMPRSS13, ECT2L, HYDIN, RP1, MAP2K4P1, DIO1, GS1-124K5.2, RPL19P18, MYADML, NME5,
RP11-474D14.2, RP11-57C19.2, CES1, DTHD1, CH17-260O16.1, CIMAP1B, CFAP100, MS4A8, DRC12, UQCRBP1, RP11-74C1.2, SIRT3, RPL21P131, CLVS1, ADGRF5P1, MAT1A, RP11-340E6.1, CAPS, FAM47E, ACRV1, RFX4, NEK10, RP11-229A12.2, BBOF1, ZBTB46,
AC254788.1, RPL29P2, GTF2IP7, PRSS36, PSENEN, TMEM232, KIF27, LRRC10B, B4GALT7, RNF138, DMBT1L1, TMEM43, PSMB5, CTNNA3, AC093166.1, CLEC2D, RP11-10G12.1, MATN2, CDHR3, OXLD1, RPL32P3, ANKRD36B, CDHR4, MORN1, HSPB2-C11orf52,
METTL1, ZBTB38, MOK, HOGA1, CFAP300, DZIP1L, APOC1P1, CCDC78, ERLN, LYRM9, RAB28, MSTO2P, NFE2L3P1, JTBP1, EPB41L4B, LPAR3, FRAT1, CDH12P4, MLLT1, TMEM231, DLEC1, CDK16, POU4F1, RFX2, PTPRA,
CFAP44, ELMO1, TRIM34, ZNF566, RP11-569D9.5, TIMM8B, CIMIP1, CCL19, DPH6, CDC26, MANEA, RPS20P22, ISL1, RFX1, THAP7, SYT13, SLC27A2, SLC26A7, RHOXF2B, RPL21P123, USP50, ALG12, RHEB, MOCS1, ERCC1,
CEP126, FMNL2, RPL23AP89, C11orf16, RP11-173A6.2, RABL2B, SCAF11, PIERCE2, BP-2168N6.3, CLUHP4, DCAF1, CFAP70, IGFBPL1, RGPD2, MTREX, CFAP210, CCDC190, ARHGEF39, FNIP2, GCSAM, HINT1P1, PTGER1, CLXN, INSM1, LDB2,
PHIP, OR7E47P, RP11-974F13.1, UBE2V2, ZNF90P3, DPY30, SPAG6, TMEM67, MASP1, ELOBP2, CLN8, TTR, CTD-2550O8.7, PRR7, ARL1, CDH12P1, CDH12P3, RP11-974F13, RP11-603J24.7, CTA-242H14.1, TIMM8AP1, RPS27P15, MTAP, NCKAP5, TFAM,
RP11-302F12.1, EFHB, RP11-211A18.1, CCDC162P, RP11-366M4.15, SKIC3, TMIGD1, SNED1, SCAND1, CFAP96, RPA3, HELT, RPL12P6, UCN3, SLC38A8, ASPSCR1, LRRC17, RP13-228J13.5, COPZ2, SIGLEC15, SPATS2L, SON, C12orf42, KCNMB3, ACSL1

Transcription factor: ZNF606 (zinc finger protein 606)
